Organism: Danio rerio
Source: FishEnrichr library GO Biological Process GeneRIF Predicted zscore
Set type: genes predicted for the term from their co-expression with genes already linked to it

Genes (39):
tcf7l2, maptb, evx2, atp6v0cb, lpp, nr2f1a, npy, chn1, ebf3a, nes, tmsb4x, irx4a, nmu, elavl4, dla, srgap2, bmp16, pdcd4b, ptmaa, dysf, nr2f2, chd5, ascl1b, tbx2a, robo4,
kdm6bb, slc6a5, tgfb1a, tox, shox, ascl1a, ldb2a, elocb, apln, arhgap1, ntn1b, otpa, en2a, gfi1b

Gene list: cellular response to L-arginine (GO:1903577)
